Organism: Rattus norvegicus
Source: Rat Genome Database disease ontology annotations
Evidence codes: ISO sequence orthology

Genes annotated directly (1):
- Il1rn (interleukin 1 receptor antagonist): severity, ISO PMID:17005410

Disease: Chronic Anterior Uveitis
A course of anterior uveitis lasting more than a few months.
Identifier: DOID:9004960
Parent terms: is a anterior uveitis
